Organism: Homo sapiens
Source: Enrichr library BioPlex 2017
Set type: proteins that physically interact with the named protein or belong to its complex
Resource: http://bioplex.hms.harvard.edu/

Genes (32):
NCK1, CISD3, TRIP6, RIMOC1, ZSWIM2, ACBD3, HEATR3, LINGO1, PATL1, LMBR1, DYNLL2, SORBS3, BMAL1, SLC27A3, MAD2L2, CHSY3, CIP2A, SLITRK5, NSUN3, CAPN6, NCK2, HTR3D, ATP5MC1, USP30, LGALS1,
DYNLL1, DEPDC1, TMEM39B, LRFN1, LNX1, HIP1R, USP25

Gene list: LRFN4
